Organism: Homo sapiens
Source: Enrichr library PheWeb 2019
Set type: genes mapped to variants associated with a trait
Resource: http://pheweb.sph.umich.edu/

Genes (33):
ADAM19, AP000783.1, ARK2N, COL21A1, COPRS, CTNNA2, CTSC, FAT1, G2E3, HS6ST1, IRX2, KCNJ3, KCNMA1, KLHL1, LINC02864, MIS18BP1, MPZ, NFAT5, NQO1, OOSP1, OOSP2, POFUT2, PRKAG2, RASGRP3, RP11-41O4.1,
RPL10L, RPS29, RPS6KA2, ST8SIA1, TENM3, TMEM132C, TMEM82, TPRG1

Gene list: Calculus of ureter
